Organism: Homo sapiens
Source: Enrichr library Enrichr Submissions TF-Gene Coocurrence
Set type: genes that most often occur with a transcription factor in gene lists submitted by users
Resource: http://amp.pharm.mssm.edu/Enrichr

Genes (299):
ADD3, ADNP, AFDN, AFF4, AHCTF1, AHNAK, AKAP11, AKAP12, AKAP13, AKAP9, ANK3, ANKRD12, ANKRD17, ANLN, APC, ARFGEF1, ARHGAP5, ARID1A, ARID1B, ARID2, ARID4B, ASH1L, ATAD2, ATM, ATP2A2,
ATP2B1, ATRX, AURKB, BAZ1A, BAZ1B, BBX, BCLAF1, BIRC6, BMPR2, BPTF, BRWD1, CAND1, CANX, CAPRIN1, CBX3, CBX5, CCDC88A, CD2AP, CDK1, CELSR1, CENPF, CEP170, CHD1, CHD4, CHD6,
CHD7, CHD9, CKAP5, CLASP1, CLASP2, CLTC, CNOT1, COLEC11, CPSF6, CREB1, CREBBP, CSE1L, CTDSP2, CUL3, DDR2, DDX17, DDX21, DDX3X, DDX46, DEK, DHX15, DHX9, DICER1, DNMT1, DPYSL2,
DST, DYNC1H1, EEA1, EFNA2, EGR1, EIF3A, EIF4G2, EP300, EPRS1, EPS15, ERBIN, FLNA, FLNB, FNDC3A, FOXP1, FRYL, FUBP1, G3BP2, GIGYF2, GNAQ, GPI, GSK3B, GTF2I, HMGB1, HNRNPA2B1,
HNRNPA3, HNRNPC, HNRNPD, HNRNPH1, HNRNPM, HNRNPU, HOOK1, HOOK3, HSP90AA1, HSPH1, HUWE1, IGF1R, ILF3, JMJD1C, KIF1B, KIF5B, KMT2A, KMT2C, KPNA3, KTN1, LARP1, LBR, LCOR, LIMA1, LMNA,
LMNB1, LMO7, LPP, LRIG1, LUC7L3, MACF1, MAN1A2, MAN2A1, MAP1B, MAPK1, MARCKS, MATR3, MBNL1, MBNL2, MCM2, MCM3, MCM4, MCM6, MGA, MKI67, MSH6, MTDH, MYCBP2, MYH10, MYH9,
MYO5A, NAA15, NAP1L1, NASP, NCOA2, NCOA3, NCOR1, NCOR2, NF1, NFAT5, NFIA, NFIB, NIPBL, NLRP6, NOP58, NPM1, NR3C1, NSD2, NUCKS1, NUCLEOLIN, NUFIP2, NUP153, NUP98, OSBPL8, PBRM1,
PCM1, PDCD4, PDPK1, PDS5A, PHF3, PHIP, PIGU, PIK3R1, PITRM1, PKN1, PKN2, PLEC, PNISR, PNN, POLR1B, POLR1G, PPIG, PPP1CB, PPP1R12A, PRKACB, PRKDC, PRNP, PRP4K, PRPF40A, PRRC2C,
PSIP1, PTBP2, PTEN, PTPN12, PUM1, PUM2, PXDN, QSER1, RAD21, RANBP2, RASA1, RB1, RBBP6, RBM25, RBM26, RBM39, RERE, REV3L, RFC1, RICTOR, RIF1, ROCK1, ROCK2, RPS6KA3, RSF1,
RTN4, SCAF11, SERBP1, SETD2, SF3B1, SFPQ, SIN3A, SLC4A7, SLK, SLTM, SMARCA2, SMARCA4, SMARCA5, SMARCAD1, SMARCC1, SMC1A, SMC2, SMC3, SMC4, SMCHD1, SMG1, SON, SPAG9, SPEN, SPTBN1,
SRCAP, SRRM1, SRRM2, SRSF1, SRSF10, SRSF7, STAG1, STAG2, STMN1, SUZ12, SYNCRIP, TAOK1, TBL1XR1, TCF12, TCF4, THOC2, THRAP3, TJP1, TMPO, TNPO1, TNRC6B, TOP1, TOP2A, TOP2B, TPR,
TRAF3, TRIM33, TRIP12, U2SURP, UBE3A, UBR5, USP1, USP24, USP34, USP9X, UTRN, VIM, VPS13A, VPS13C, WAPL, WNK1, XPO1, ZC3H13, ZFR, ZMYM2, ZMYND8, ZNF148, ZNF292, ZNF638

Gene set: PDS5B
